Organism: Homo sapiens
Source: Harmonizome dataset TargetScan Predicted Conserved microRNA Targets
Set type: microRNA
Association: target gene-microRNA associations predicted using conserved miRNA seed sequences
Measurement: association by computational motif search

Genes (17):
CAMK2B, NAV2, RRAS, ISL1, NFIC, CASZ1, ZNF740, ZFHX4, CNNM4, RAB15, CUL3, JUND, STK35, GRIN1, AGAP2, CLYBL, DLGAP4

Gene set: hsa-miR-4740-3p
Link: http://www.targetscan.org/cgi-bin/targetscan/vert_70/targetscan.cgi?mirg=hsa-miR-4740-3p
